Organism: Gallus gallus
Source: Gene Ontology annotations
Aspect: biological process
Evidence codes: IBA biological aspect of ancestor; IEA electronic annotation

Genes annotated directly (4):
- IFT122 (intraflagellar transport 122): involved in, IEA
- SOX12 (SRY-box 12): involved in, IBA
- A0A8V0XY91: involved in, IBA
- SOX11 (SRY-box 11): involved in, IBA

Further genes annotated to more specific terms (36):
ACHE, ATF4, CRB1, CRB2, DLL1, DSCAM, DSCAML1, EPHA2, FGF2, FOXN4, HIPK2, KDM2B, LHX1, LRP5, MEGF11, PAX6, PHACTR4, PROM1, PROX1, PTF1A, RORB, SAMD7, SDK1, SDK2, SHH,
SIX3, STRA6, TBX2, TDRD7, TH, THY1, TSPAN12, TWIST1, WNT2B, WNT9A, ZHX2

GO term: camera-type eye morphogenesis
The process in which the anatomical structures of the eye are generated and organized. The camera-type eye is an organ of sight that receives light through an aperture and focuses it through a lens, projecting it on a photoreceptor field.
Identifier: GO:0048593
Synonyms: camera-style eye morphogenesis
Parent terms: is a eye morphogenesis; part of camera-type eye development
Child terms with annotated genes: lens morphogenesis in camera-type eye (7); embryonic camera-type eye morphogenesis (12); retina morphogenesis in camera-type eye (23); iris morphogenesis (4)
